SNU601
Homo sapiens, Harmonizome dataset CCLE Cell Line Gene CNV Profiles

cell line derived from stomach (Cancer Cell Line Encyclopedia)

Set type: cell line
Association: gene-cell line associations by copy number variation of gene across cell lines
Measurement: copy number variation by microarray

High copy number (1476):
SPANXN1, SIGLEC14, COL5A2, RFPL4A, RAD21L1, TFRC, XKR6, CCDC88A, KIR2DL1, MB21D2, MIR125A, MIR99B, MIRLET7E, SPACA6, ZNF766, MIR643, ZNF610, ZNF480, SYNGR4, KDELR1, NTN5, DBP, CA11, CYTH2, SPHK2,
RPL18, SPACA4, SACK1E, BCAT2, LMTK3, FUT2BP, NTF4, LIN7B, CGB8, CGB5, CGB7, CGB1, CGB2, SNAR-G1, SNAR-G2, C19orf73, KCNJ14, GRWD1, GRIN2D, HRC, TRPM4, PPFIA3, FPR1, HAS1, HSD17B14,
FTL, BAX, CGB3, LHB, RUVBL2, DHDH, NUCB1, GYS1, KCNA7, SNRNP70, ZNF880, ZNF528, PPP2R1A, ZNF137P, ZNF701, ZNF83, BIRC8, FAM90A27P, EMP3, CABP5, PLA2G4C, TMEM143, ODAD1, SIGLEC16, ZNF114,
TPRX1, SNAR-C3, SNAR-C4, CRX, SULT2A1, RASIP1, MAMSTR, CARD8-AS1, LIG1, SNAR-A2, SNAR-A12, SNAR-C5, SNAR-C1, SNAR-C2, SNAR-A1, SNAR-A13, FUT1, IZUMO1, SIGLEC11, FGF21, FUT2, MIR4324, PLEKHA4, PPP1R15A, ZNF611,
ZNF600, ZNF320, KIR2DL4, MIR4749, PNKP, FUZ, PTOV1-AS1, MED25, PTOV1, NAPSA, KCNC3, ZNF845, ZNF808, ZNF765, ZNF534, ZNF525, KLK5, KLK6, KLK7, VN1R4, VN1R2, ZNF677, KLK4, MYH14, ELSPBP1,
BSPH1, KLK8, KLK9, KLK12, KLK10, KLK11, CTU1, SIGLEC7, SIGLEC17P, CD33, SIGLECL1, ZNF473, ZCCHC12, DOCK11, MIR1911, SELENOW, EHD2, ZNF749, ZNF17, VN1R1, ZNF667-AS1, ZNF471, PEG3-AS1, PEG3, MIMT1,
ZNF304, TRAPPC2B, ZNF547, ZNF543, ZNF548, IZUMO2, ZNF460, SNAR-D, SNAR-B2, SNAR-B1, SIGLEC8, CARD8, ZNF221, CD37, DKKL1, TEAD2, ZNF226, FPR2, ZNF134, ZNF530, ZNF154, ZNF671, ZNF551, ZNF586, ZNF776,
ZNF160, ZNF836, ZNF816, ZNF702P, ZNF577, TULP2, FLT3LG, SLC17A7, GFY, PIH1D1, KASH5, ALDH16A1, PTH2, ZNF416, ZIK1, ZNF773, ZNF550, ZNF417, ZNF419, ZNF772, ZNF613, KLK3, KLKP1, KLK2, GPR32,
SNORD88C, TMEM277P, SNORD88A, SNORD88B, KLK1, ACP4, C19orf48P, MIR150, SNORD32A, SNORD34, SNORD33, RPL13A, RPS11, SNORD35A, SNORD35B, ZNF415, ZNF347, FKBP1AP1, ZNF587B, ZNF587, ZNF814, ZNF552, RRAS, MYBPC2, LRRC4B,
ASPDH, JOSD2, SYT3, EMC10, NR1H2, POLD1, GARIN5A, SPIB, AP2A1, SNAR-F, C19orf81, NAPSB, ZNF578, TPM3P9, ZNF155, ZNF284, ZNF222, ZNF223, PRRG2, PRR12, ZNF234, ZNF835, SMIM17, ZIM2, KLK14,
KLK13, ZNF45, LOC100505715, SIGLEC9, ZNF404, MIR3190, MIR3191, IGLON5, SLC6A14, CT83, WDR44, IL13RA1, MIR448, LONRF3, MIR1277, BBC3, ZNF667, MEIS3, BICRA, C5AR2, C5AR1, CCDC9, INAFM1, DHX34, CLDND2,
C19orf84, VSIG10L, ETFB, NKG7, LIM2, ZNF473CR, SLC6A16, SIGLEC10, LOC100129083, AURKC, ZNF805, CEACAM18, ZIM3, DUXA, AGTR2, USP29, ZNF211, ZSCAN4, MIR4751, ATF5, FPR3, LOC100379224, ZNF225, ZNF224, ADM5,
MIR5088, IRF3, ZNF649, NLRP5, ZFP28, SCAF1, CPT1C, ARHGAP35, TMEM160, CLEC11A, NOSIP, SHANK1, ZNF233, MST1L, ZC3H4, TSKS, SAE1, MIR1298, SNAR-E, ZNF813, LINC01530, ZNF761, AP2S1, ZNF230, ETHE1,
ZNF428, SRRM5, ZNF575, ZNF576, CADM4, IRGC, ZNF283, PLAUR, IRGQ, PINLYP, XRCC1, VRK3, ZNF582, ZNF542P, ZNF582-DT, ZNF583, GPIHBP1, ZNF264, SIGLEC6, SIGLEC12, KPTN, ZNF541, ZSCAN5B, GALP, ZNF444,
NUP62, ZNF616, ZNF418, ZNF227, TBC1D17, AKT1S1, MIR4750, ZNF816-ZNF321P, ZNF321P, ZNF841, ZNF614, ZNF549, ZNF350, NPAS1, PRMT1, BCL2L12, LY6E, ZNF470, LY6S-AS1, LYPD3, PHLDB3, ZNF112, ZNF235, FCGRT, FCAR,
ZNF665, TEX101, ZNF256, FKRP, STRN4, IL4I1, SNORA35, MIR1912, MIR764, MIR1264, PNMA8B, SLC1A5, CALM3, AMOT, MIR4329, PTGIR, DACT3, GNG8, DACT3-AS1, PPP5D1P, ZNF175, PRKD2, MIR320E, PRG1, CD177,
DPRX, LOC284379, MIR517B, MIR520G, MIR520D, MIR516B1, MIR518A2, MIR517C, MIR518D, MIR522, MIR521-1, MIR518A1, MIR519A1, MIR527, MIR520H, MIR516A1, MIR518E, MIR1323, MIR498, MIR512-2, MIR512-1, MIR520E, MIR519E, MIR515-1, MIR515-2,
MIR523, MIR525, MIR520C, MIR520A, MIR521-2, MIR519D, MIR526A1, MIR524, MIR520F, MIR517A, MIR520B, MIR518C, MIR518B, MIR518F, MIR526B, MIR1283-1, MIR519C, KCNN4, SMG9, LYPD5, ZNF180, STEEP1, SLC25A5-AS1, UBE2A, PGRMC1,
SLC25A5, ZNF71, NLRP8, PNMA8A, CCDC8, NAPA-AS1, NAPA, SLC8A2, ZNF787, APOD, NLRP13, JRK, LYPD2, SLURP1, THEM6, NCR1, NLRP7, ZNF229, ARC, FAM135B, ADGRB1, GML, CYP11B1, PSCA, LOC100288181,
LY6K, CYP11B2, LY6E-DT, SIGLEC5, RCN3, PTP4A3, MROH5, MIR1283-2, MIR516A2, ZNF331, MIR516B2, MIR526A2, MIR519A2, MIR519B, KIAA1210, CUL4B, RBMXL3, LUZP4, SLC25A43, NLRP11, NLRP4, CXCL17, CNFN, LIPE, CIC,
PAFAH1B3, MEGF8, TMEM145, PRR19, ZNF28, GPR20, LINC01300, PLS3, CHRAC1, ZSCAN5A, CYP2A13, DENND3, ZNF432, CYP2F1, ZNF615, B9D2, EXOSC5, TMEM91, GATB, LINC00051, MIR4472-1, LY6H, TSNARE1, PRSS48, KLK15,
NLRP2, FHIP1A, LHFPL1, MCTS1, PSG7, AGO2, C1GALT1C1, CT47A7, CT47A4, CT47A3, CT47A2, CT47A1, CT47A9, CT47A8, GLUD2, CT47B1, CT47A6, CT47A5, CT47A12, CT47A11, CT47A10, TMEM255A, ZBTB33, ATP1B4, RHOXF1,
NKAPP1, KLHL13, SOWAHD, UPF3B, RPL39, NDUFA1, SNORA69, MIR766, RNF113A, IL13RA2, CEACAM1, MAB21L2, CEACAM8, GSK3A, ERF, ZNF526, DEDD2, CYP2G1P, ZNF468, GRIK5, ZNF574, PPP5C, HIF3A, NANOS2, NOVA2,
LINC00662, SLC45A4, CCDC61, MIR769, PGLYRP1, KCNK9, TRAPPC9, AXL, HNRNPUL1, CCDC97, MIR4323, LOC100505622, POU2F2, B3GNT8, BCKDHA, ERICH4, DMAC2, CEACAM7, TGFB1, PPM1N, VASP, GIPR, MIR330, EML2-AS1, MIR642B,
MIR642A, EML2, FOSB, SNRPD2, QPCTL, RTN2, OPA3, DKFZP434J0226, IGFL3, IGFL2, IGFL1, IGFL4, GPR4, CYP2S1, SNORD73A, SH3D19, VSTM1, FBXO46, LOC388553, DMWD, SIX5, DMPK, TARM1, OSCAR, NOP53,
SNORD23, LAMP2, LRCH2, PSG2, RABAC1, ATP1A3, SYMPK, LPA, FOXA3, GPR63, NDUFAF4, PSG6, IRF2BP1, MYPOP, FHL5, UFL1, LYPD4, DMRTC2, ARHGEF1, RPS19, CD79A, CEACAM3, PSG3, CEACAM5, CEACAM21,
CEACAM4, ERCC1, POLR1G, ZNF628, NAT14, SHISA7, UBE2S, ISOC2, LIN28B-AS1, KLC3, CYP2B6, ERCC2, LILRP2, RPS3A, MYADM, GRIA3, RSPH6A, EFR3A, NDUFA3, COL22A1, MIA-RAB4B, RAB4B-EGLN2, EGLN2, RAB4B, MIA,
PSG11, OC90, HHLA1, MARK4, BLOC1S3, EXOC3L2, CKM, ZNF579, FIZ1, SBK2, SBK3, ZFAT-AS1, NUMBL, COQ8B, OR2T2, TMEM86B, MMS22L, PPP6R1, KLHL32, DCLK2, HSPBP1, TMEM150B, BRSK1, RPL28, IL11,
KMT5C, COX6B2, TMEM238, GARIN5B, TMEM190, RTL4, PSG1, PPP1R13L, SSC5D, POPDC1-AS1, POPDC3, CACNG6, CACNG8, MIR935, POPDC1, LILRB1, LILRB4, SNX3, HNRNPA1P10, TMC4, CNOT3, LENG1, MBOAT7, MIR2113, TFPT,
LOC100129520, PRPF31, HACE1, MANEA, ZNF34, ZNF251, PPP1R16A, LRRC24, LRRC14, C8orf82, ARHGAP39, RECQL4, SLC33A2, GPT, TSEN34, HPYR1, RHD, ITPKC, ACTMAP, SNRPA, EPS8L1, NKAP, RDH13, ARMC2, SESN1,
CEP57L1, TRAPPC6A, CLASRP, GEMIN7, ZNF296, PPP1R37, NKPD1, CYP2A6, CD164, CCDC162P, ZNF524, GPR6, CEACAM22P, CEACAM6, LILRB5, CYP2B7P, PCAT19, PREP, METTL24, CACNG7, PRKCG, LIN28B, DDO, C8orf33, RIPPLY2,
CEP162, ZNF865, LILRA1, MRAP2, SCML4, ZNF517, RPL8, COMMD5, ZNF7, ZNF250, NR2E1, TNNT1, PTPRH, DNAAF3, SYT5, TNNI3, MIR30D, MIR30B, KCNQ3, FOXH1, LOC286094, GSTM5, ZNF16, CCDC106, ZNF581,
ZNF580, U2AF2, KIFC2, LINC00222, LILRB2, CCN4, NDRG1, NLRP12, MIR372, MIR373, MIR371B, MIR371A, CDC40, WASF1, SMPD2, MICAL1, PPIL6, PRSS35, ZNF784, IGSF23, ZFAT, ZBTB24, ST3GAL1, ARHGAP36, TMED10P1,
ZNF252P-AS1, LILRA2, CYB5R4, KIR3DX1, MTRES1, FOXO3, OSTM1, SLC22A16, ZNF252P, RPS9, ALOX15P1, C17orf100, MIR4520-1, MIR4520-2, SLC13A5, ZNF544, ZSCAN1, DNAAF11, PSG5, ZNF135, AKAP14, PPP1R12C, ZNF8, TXNDC17, MED31,
MIR4752, RELB, SULT2B1, ASAP1-IT1, RWDD2A, PGM3, TENT5A, SNAP91, APOC4-APOC2, APOC4, APOC1P1, APOC2, CLPTM1, FIG4, AFG1L, MIR4531, LOC646862, ZNF584, MIR4643, OR4F5, SEC63, RAP2C, STK26, ZFTRAF1, ENOX2,
DOP1A, UBE3D, TSG1, ATG5, SOBP, PRDM1, KIAA0753, SH2D1A, PDSS2, ACTRT1, SMARCA1, APLN, STAG2, OCRL, TMEM71, ME1, ZNF329, SLA, PHF20L1, EPHA7, ZNF274, CRYBG1, ZSCAN22, EPN1, KHDRBS3,
LAIR2, FUT9, IRAK1BP1, HMGN3-AS1, SLC27A5, ZBTB45, PSG8, CYP2A7, ASAP1-IT2, MIR5194, MIR4754, ZNF497, A1BG-AS1, A1BG, ZNF837, PIMREG, BLVRB, APOC1, AIPL1, PVR, PITPNM3, AK9, ZNF132, LOC100422737, FRMD7,
OR13H1, BEND3, QRSL1, RTN4IP1, TG, SLC25A14, RAB33A, ZNF280C, SASH3, MIR4464, TSTD3P, ZSCAN18, BACH2, XIAP, PRR32, DCAF12L1, CPA3, CPB1, AGTR1, MCHR2-AS1, ASAP1, IBTK, SH3BGRL2, SIAH2, ZNF324,
PHIP, HMGN3, ZNF446, SERTAD3, APOE, CEACAM19, PABIR2, HS6ST2-AS1, MBNL3, IGSF1, COQ3, PNISR, USP45, BCORL1, ELF4, ZNF324B, GPR119, RBMX2, AIFM1, FAXC, ZDHHC9, XPNPEP2, CCNC, LTBP4, LCA5,
THOC2, DCAF12L2, WWTR1-AS1, MCHR2, CDC42EP5, LENG9, CHMP2A, TRIM28, LENG8, UBE2M, PRDM13, TPBG, GJA10, CEACAM16, GYG1, ZNF829, KCTD15, LAIR1, LILRA4, ERICH6, UQCRFS1, ZNF18, GARRE1, DNAH9, LYRM2,
SERTAD1, HIPK4, PRX, PLD3, TOMM40, NECTIN2, BCAM, MDN1, RTL8B, RTL8C, MIR450A1, MIR450A2, MIR424, MIR503, MIR450B, MIR542, MIR503HG, CCDC160, GPC4, MIR18B, MIR92A2, MIR106A, MIR363, MIR20B, MIR19B2,
TFDP3, USP26, PHF6, HPRT1, MIR504, FGF13-AS1, FGF13, PFN2, LOC646903, FIRRE, UTP14A, MAP3K7, SHKBP1, CENPBD2P, NUDT19, PDCD5, ANKRD27, RGS9BP, LILRA5, RNF13, LSM14A, BCL3, CBLC, HLTF, HLTF-AS1,
WWTR1, TM4SF4, ADCY8, LINC00943, NLRP9, CHST8, HPS3, LINC03103, FAAP24, PDCD2L, CEP89, GPI, CYRIB, ANKUB1, COMMD2, CEBPG, POU3F2, CASP8AP2, PEPD, ZNF302, C19orf47, MIR641, FBXL4, CCNP, TTC9B,
ZNF75D, SMIM10L2B, SMIM10, RTL8A, PLAC1, LINC00629, ETDB, PABIR3, MOSPD1, TM4SF1, LINC00944, C19orf12, SERP1, EIF2A, LILRB3, ZNF792, SCN1B, GRAMD1A, FHL1, MMGT1, SLC9A6, SIM1, TMEM200A, HPN, FXYD3,
ZNF345, FXYD7, FXYD1, LGI4, MIR5196, LINC00904, HPN-AS1, CD22, FFAR1, UBE2J1, RRAGD, POP4, FAM187B, HAMP, USF2, ZNF568, MZF1, LOC400684, LOC100131691, TTYH1, ANKRD6, LOC100505835, LINC00906, CFAP206, CP,
FAM138A, ZNF507, CEBPA-DT, CEBPA, MIR744, TM4SF18, SCGB1B2P, WTIP, SCGB2B2, UBA2, SCGB2B3P, LOC400685, L3MBTL3, TMEM244, RHPN2, CLVS2, MAP2K4, INTS6L, SMIM10L2A, CT55, GPC3, TAAR3P, TAAR1, TAAR2, ELOVL4,
FXYD5, MAP3K10, LDOC1, MIR320D2, TTK, SRD5A1P1, F9, PLEKHF1, PTK2, TSC22D2, ZNF420, LYNX1, GPATCH1, LY6D, MAP7D3, ADGRG4, LRFN3, ZNF790-AS1, HCST, TYROBP, SAMD3, ZNF790, ZNF30, LSR, TDRD12,
SLC7A9, ZNF565, ZNF146, MAG, PGR, AKT2, LINC01590, C6orf163, SMIM8, LILRA6, FABP7, SMPDL3A, LOC728752, SPTBN4, ZNF599, ZNF181, TRDN, HTR1B, ZNF573, SLC7A10, C6orf58, TSLIG3C, RASGRP4, LRP3, ORC3,
AKIRIN2, ARHGAP33, SELENOT, LOC644554, ZNF449, HS6ST2, TAAR5, ZFP30, WDR87, ZNF567, LOC100631378, MRPS12, SARS2, PROSER3, LIN37, HSPB6, U2AF1L4, PSENEN, IGFLR1, SPANXC, CDR1, LINC00632, SOX3, NFKBID, NPHS1,
APLP1, KIRREL2, FBXO17, FBL, VGLL1, PYCR3, TIGD5, ZIC3, CLIP3, ALKBH6, SYNE4, SDHAF1, ZNF850, VSTM2B, COX7A1, ARHGAP18, ZNF571, TSHZ3, LGALS4, RARS2, SLC35A1, DPY19L3, ZNF780A, ZNF546, PSMC4,
ZNF780B, LOC100289650, GSDMD, ZNF260, GSDMC, EIF3K, KIAA0408, MTCL3, HTR1E, HNRNPL, RINL, NFKBIB, CCER2, SIRT2, GJB7, CGA, ZNF292, ZNF566, MAP4K1, ZNF781, ZNF607, ZC3H3, SPRED3, GGN, ZNF585A,
PSMD8, AKAP7, SMLR1, THEMIS, AMD1, SLC25A35, RANGRF, PRODH2, CNTROB, GFUS, SPDYE4, CCDC42, TRAPPC1, SNORA33, SNORD101, SNORD100, RPS12, SLC18B1, VNN2, VNN3P, STX7, TAAR6, TAAR8, VNN1, TAAR9,
ZNF585B, KMT2B, FBXO27, SPANXB1, CXorf66, MIR505, ZNF383, LOC284412, LGALS14, CLC, ZNF570, LEUTX, DYRK1B, GPR101, LINC00892, ARHGEF6, BRS3, CD40LG, MIR934, HTATSF1, CAPN12, THAP8, MAFA, NAPRT, POLR2I,
RHPN1-AS1, RHPN1, TBCB, EEF1D, CAPNS1, ZNF540, ZNF571-AS1, ZNF793, LINC00324, MROH6, ECH1, LGALS7, LGALS7B, ARG1, AURKB, ALOX12B, MIR4314, SPANXD, ALOX15B, SPACA1, GUCY2D, RNF217-AS1, PSG10P, HES7, TMEM14EP,
KCNAB3, EPB41L2, SCARNA21, CHD3, LOC284023, MBNL1-AS1, LOC644189, ZFP82, KRTDAP, VAMP2, PER1, MAGEC2, PFAS, RYR1, CTC1, DMKN, TMEM147, LOC100506469, GAPDHS, SBSN, LOC284395, ATP1B2, ZNF382, LAMA2, ZNF461,
ALOXE3, GTF3C6, RPF2, SRSF12, PNRC1, TMEM88, KDM6B, NAA38, CYB5D1, MFSD6L, PM20D2, GABRR1, CDRT15P1, LGALS17A, COX10-DT, WDR88, UPK1A, UPK1A-AS1, ETV2, ZBTB32, COX6B1, RNF146, ECHDC1, LINC01013, IGSF10,
HDDC2, MIR5186, RSPO3, AADACL2, ARHGEF15, LOC100128554, ZNF875, CCN2, CT45A6, GSTM2P1, CENPW, WDR62, MRM3, DBIL5P, GEMIN4, TLCD3A, BCKDHB, CATSPERG, KCNK6, YIF1B, C19orf33, CTAGE9, MED23, OR2A4, PPP1R14A,
SPINT2, DPF1, ENPP3, ZNF696, ACTN4, ZFP41, GLI4, TMEM107, BORCS6, MIR4521, MAGEC3, ZNF529, ZNF536, RNF217, WRAP53, SLC16A10, RNGTT, PAK4, FFAR2, TOP1MT, ATP4A, HAUS5, RBM42, GRIK2, TCF21,
LINC01312, LOC100129935, LGALS13, LGALS16, RPL29P2, LINC02877, PTPRK, SUPT5H, TIMM50, DLL3, EID2B, EID2, SELENOV, PIK3R6, COL12A1, LINC00326, SNHG5, SNORD50A, SNORD50B, AADACP1, MCF2, ATP11C, LOC653486, ZNF569, ZNF527,
ENPP1

Low copy number (1043):
ALPL, PPP3CA, PCDHAC2, PCDHAC1, CFDP1, TRAPPC3, PCDHA12, PCDHA13, ALKBH3, ALKBH3-AS1, DEFB4A, COL21A1, PCYOX1L, IL12B, NEURL1B, GALNT12, PM20D1, PIKFYVE, GRPEL2, STX3, PDE4DIP, PIGG, NKRF, FSIP2, TBX22,
KLF17, DMTF1, BLTP1, ATP2B4, ADAT1, TRPV6, P2RY12, MPPED1, PDCD4, MED30, UNC93B1, LMX1A, OR51Q1, C2orf80, GFI1, SOX6, TMEM268, ATP6V1G1, PCDHA11, LHX6, MRRF, RBM18, MORN5, NDUFA8, MEGF9,
CDK5RAP2, LINC00474, LOC100288842, PSMD5, BRINP1, LRTOMT, ANAPC15, COL6A6, SLMO2-ATP5E, PRELID3B, SLC31A2, POLE3, ALAD, HDHD3, FKBP15, SLC46A2, PRPF4, RNF183, BSPRY, CDC26, C9orf43, FAM225A, TMEFF1, CAVIN4, MSANTD3-TMEFF1,
TEX10, GGTA1P, CUTALP, C5, PHF19, DDAH1, ZNF782, LOC100132781, ZNF510, LOC441455, GPALPP1, HABP4, PRXL2C, ZNF367, CCDC180, SLC35D2, XPA, NCBP1, ANP32B, HEMGN, TRMO, VAV3, TRIM14, NANS, FOXE1,
MSANTD3, TLR4, SNORA70C, ZFP37, MIR455, TMPRSS11A, MIR2278, FBP1, FBP2, MIRLET7F1, MIRLET7A1, MIRLET7D, SLC71A2, MIR3074, MIR24-1, MIR27B, MIR23B, LINC02603, NUTM2F, NINJ1, FAM120AOS, MIR4291, BARX1, PTPDC1, LOC100128361,
SNORA84, ANKRD19P, MIR3651, BICD2, LINC00475, NOL8, FGD3, MIR181A1HG, LOC100128076, OGN, OMD, IPPK, CTSV, GAS2L1P2, SUGT1P4-STRA6LP-CCDC180, LOC100499484, SUSD3, TDRD7, KIF12, AMBP, DEFB4B, TMPRSS11D, STX17-AS1, STX17, GSN,
CNTRL, RAB14, BOK-AS1, CYFIP1, PRKD1, SPIRE2, MED12L, LINC-PINT, NWD2, PRDM11, KCNJ6, CPT1A, SEPTIN6, SLFN12, AASS, PDE1A, FAM47E-STBD1, MIR924HG, COMMD9, MIR3978, OR2T4, MTR, STK39, APIP, TANGO2,
TRIM32, TNFSF8, FBXW2, SLC71A3P, RGS3, WDR31, SLC31A1, ALG2, SEC61B, ERP44, TRAF1, MIR4478, TTLL11, ZNF721, TNFSF15, LOC100505478, HNRNPK, QNG1, MIR7-1, SLC28A3, CDC14B, LOC158434, MACO1, HSD17B3, TMOD1,
PGAP4, LOC100132077, FANCC, ZNF169, FAM120A2P, ASPN, MIR4290, GADD45G, LINC01501, CKS2, MIR3153, LOC286238, MIR4289, S1PR3, LOC286370, SPATA31D5P, SPATA31D4, UBQLN1, IDNK, SPATA31D3, SPATA31D1, TUT7, ISCA1, GAS1, LOC100506834,
CDK20, SPATA31E1, CTSLP8, LOC392364, CEACAM20, ATP2C2, SPRING1, NR4A3, PKN2, STOM, SLC1A2, FCHO2, CNTNAP5, MRPL19, RHOJ, TMEM164, LHPP, FYCO1, INSC, FGFR2, CCDC85A, SLC16A6, SNRPF, RBM47, FENDRR,
FRMD6-AS2, GABBR2, GABRA2, MIR147A, CHD7, ANKS6, INIP, FAM225B, TNC, RMI1, GKAP1, KIF27, ARSG, LINC00092, SPTB, BMPER, TSTD2, BAAT, ZNF189, MRPL50, ALDOB, RTEL1-TNFRSF6B, RTEL1, PCDHA10, FAM120A,
WNK2, PHF2, SPATA31C2, NAA35, ZNF484, NFIL3, LOC100129316, SECISBP2, USP17L30, USP17L21, USP17L28, USP17L22, USP17L20, USP17L5, USP17L29, USP17L26, USP17L27, USP17L24, USP17L25, USP17L19, USP17L17, USP17L15, USP17L13, USP17L12, USP17L11,
USP17L10, USP17L18, USP17L9P, USP17L6P, SPTLC1, ROR2, LOC441454, AUH, PDHX, LOC494127, LINC02872, CTSL, YPEL1, MIR548I2, CNRIP1, NXNL2, MIR4670, SLC8A1, TNNI3K, SIPA1L1, MYO3B, BTBD9, NOVA1, FRMD6, MED13L,
WHRN, NGF, SNX30, TGFBR1, INVS, AIRN, LOC729603, TBC1D2, PNOC, COL11A1, GP6, LOC158435, ANO4, ORM1, PCDHA8, PCDHA9, PCDHA2, PCDHA3, PCDHA1, PCDHA6, PCDHA7, PCDHA4, PCDHA5, GOLM1, LOC650293,
HMX1, MIR3910-1, MIR3910-2, DIRAS2, TADA2B, MIR4454, MRFAP1L1, FLJ36777, GRPEL1, BLOC1S4, LOC100129931, KIAA0232, MRFAP1, CFAP184, LOC93622, S100P, MIR378D1, JAKMIP1, MIR4798, RASEF, MIR572, HS3ST1, CTSL3P, DRD5, MIR3138,
NICOL1, ASPNAT, SLC75A1, SH3BP2, HTT-AS, LOC100133461, LRPAP1, HGFAC, MXD4, HAUS3, MIR4800, ADRA2C, SLIT2-IT1, MIR218-1, MIR943, LOC100129917, RD3L, TRMT61A, CKB, BAG5, ATP5MJ, ZFYVE21, COA8, XRCC3, KLC1,
EIF5, SNORA28, ECM2, CENPP, ANKRD9, MIR4309, FPGT-TNNI3K, LINC00605, TNFAIP2, HDX, ARHGAP15, AKNA, AKR1C6P, PPP2R5C, MOK, ZNF839, CINP, LINC00239, ENOX1, DAB2IP, SLC22A1, MIR4441, LOC389765, FGD4, HTRA3,
TRMT44, EPSTI1, ATP5ME, MYL5, SLC49A3, SHC3, LYAR, OTOP1, TMEM128, LINC00955, DELEC1, GALNT10, AOPEP, UNQ6494, LOC440173, CRMP1, MAN2B2, TBC1D14, WFS1, LOC285484, CRIPAK, TACC3, FAM53A, TMEM129, SLBP,
RNF212, TMED11P, LAMB3, PACRGL, WDR1, NOP14-AS1, NOP14, GRK4, DOK7, POLN, RGS12, ZBTB49, LETM1, CACNA2D4, KIAA1958, NELFA, SCARNA22, PCGF3, LBP, PPP1R13B-DT, TDRD9, PPP1R13B, MIR4274, MARK3, SGMS1,
KIF26A, ASPG, MIR203A, MIR203B, EXOC3L4, HELT, ZNF618, HTR2C, MIR1247, DIO3, DIO3OS, ZNF883, TECPR2, WDR20, HSP90AA1, LOC100130872, SPON2, IGF2R, GABRB1, ACOX3, MIR614, ZNF518B, UROC1, GPRC5D, ERCC6L2-AS1,
ERCC6L2, LINC01107, SEMA4D, SPIN1, PDE6B, LINC01097, LINC01096, NKX3-2, MIR5091, TNIP2, LMTK1, ADD1, LINC01587, LOC100505912, FAM193A, PLPPR1, MSX1, NSD2, DDX47, RPL13AP20, LINC01621, PALM2AKAP2, LRRTM4, C1QTNF7, ZNF595,
CPEB2, AMN, CRPPA, RCOR1, MAEA, CORO2A, SMIM20, NSG1, BOD1L1, DLK1, SNORD113-1, MEG8, SNORD113-2, SNORD114-1, SNORD114-6, SNORD114-5, SNORD114-4, MIR337, MIR136, MIR665, MIR493, MIR2392, MIR433, MIR432, MIR431,
SNORD113-9, SNORD113-4, SNORD113-5, SNORD113-6, SNORD113-7, RTL1, MIR127, SNORD114-3, SNORD114-2, ANP32CP, UGGT2, MITF, C9orf153, GPR78, C14orf180, TMEM179, AFAP1-AS1, NTRK2, UVSSA, RNF4, STX18, FGFR3, MSANTD1, MIR379, SNORD114-31,
SNORD114-30, MIR411, SNORD114-14, MIR380, SNORD114-27, SNORD114-28, SNORD114-29, MIR299, SNORD114-8, SNORD114-9, SNORD114-7, SNORD114-19, SNORD114-18, SNORD114-13, SNORD114-12, SNORD114-11, SNORD114-10, SNORD114-17, SNORD114-16, SNORD114-15, PTCH2, CYTL1, GSKIP, ATG2B, PAPOLA,
AK7, SOD3, MIR573, LOC100507346, LDLRAD3, MDFI, PLCG2, ASTN2-AS1, DHX15, LINC01085, SLC25A47, EML1, SLC25A29, MIR345, CLRN2, MED28, LAP3, CD38, ZBED11, CC2D2A, ANAPC4, CPEB2-DT, SEPSECS, RXFP2, IFI27L2,
PPP4R4, SERPINA10, BEGAIN, DCAF16, TAPT1, FGFBP2, FGFBP1, TAPT1-AS1, CTBP1-DT, IFI27, IFI27L1, ZNF718, SERPINA4, SERPINA5, SERPINA13P, SERPINA12, SERPINA9, SERPINA11, SYNE3, GLRX5, SCARNA13, SNHG10, TCL6, TCL1B, TCL1A,
SERPINA1, CCDC197, FAM181A, FAM181A-AS1, DDX24, OTUB2, DICER1, MIR3173, MIR4440, MIR613, CDKN1B, SLC34A2, RBPJ, CREBL2, GPR19, CDC42BPB, COBL, PI4K2B, SEPSECS-DT, MIR770, MEG3, MIR4710, VESTAR, INF2, ADSS1,
ZBTB42, AKT1, SIVA1, FAM86EP, EGFEM1P, MIR1185-2, MIR376A2, MIR376A1, MIR1193, MIR376C, MIR376B, MIR494, MIR889, MIR539, MIR495, MIR300, MIR381, MIR654, MIR543, MIR1185-1, MIR487B, CPZ, SLC9A9, IDUA, SLC26A1,
FGFRL1, CFAP99, AFAP1, HTT, SORCS2, ADGRA3, MIR1197, MIR323A, MIR758, MIR329-2, MIR329-1, SNORD114-20, SNORD114-22, SNORD114-23, SNORD114-21, SNORD114-26, SNORD114-24, SNORD114-25, OBI1-AS1, GAK, LINC01550, SERPINA3, BST1, HHIPL1, WARS1,
EVL, DEGS2, YY1, QDPR, FBXL5, NCAPG, ZCCHC4, IARS1, LINC00523, GSTA1, SEL1L3, MIR409, MIR485, MIR154, MIR134, MIR410, MIR668, MIR369, MIR541, MIR412, MIR496, MIR382, MIR323B, MIR656, MIR655,
MIR487A, MIR377, SERPINA6, MIR4275, FAM184B, GK3, MSMO1, MIR578, AGTPBP1, EXT1, FAM218A, TRIM61, APOLD1, CCKAR, HSP90AB2P, KLHL2, CEP170B, PLD4, AHNAK2, CRIP1, CRIP2, TEDC1, MAGI2, RAB28, MTA1,
GPR132, TEX22, CDCA4, TMEM121, SETD3, BTBD6, CLNK, PACS2, LINC00598, PSAPL1, LINC02914, PHACTR1, KCNIP4-IT1, COL27A1, GBA3, WDR25, TBC1D19, GSC, STIM2, TRIM60, APELA, ABCG2, SH3TC1, FRY, CLBA1,
TMEM192, NUDT14, JAG2, LOC286359, MEG9, BRF1, ZFYVE28, EVC, VRK1, CPLX1, CYP46A1, HPF1, PAPPA, CBR4, DYNC1H1, DICER1-AS1, C14orf132, LGI2, ARPP21, CCDC149, MET, SH3RF1, CARD19, CHODL, CLN5,
ANXA10, DDX60, EVC2, AADAT, BRCA2, ADD2, DEFB131A, PCDH15, PTCH1, HSP90AA6P, FRMD3, TLL1, CACNA1D, CCDC85C, CCNK, STX18-AS1, PPARGC1A, TMEM175, DGKQ, DAAM2, RYR2, DDX60L, PCDH7, CPE, LOC100506122,
SLC39A11, HEBP1, HHAT, TRPS1, RUNX1, MFAP3L, SLIT2, LOC100129345, IL1RAPL1, MS4A1, NEK1, TRAF3, BDKRB2, GABRR2, TMPRSS11E, DIAPH2, KSR2, LCORL, ESR2, CLCN3, TUNAR, ADAM29, HMGB2, SAP30, SCRG1,
ASB2, SORL1, ZNF141, ZNF876P, BDKRB1, SLC6A12, LDB2, CTBP1, PROM1, CLMN, KCNQ5, STS, ABCA11P, MIR4276, LOC389247, CEP44, ING2, WWC2-AS2, CIBAR1P2, ZNF732, ADAMTS17, SMYD3, GLRA3, ABLIM2, FBXO8,
CLDN22, CLDN24, WWC2, LRRC30, CDH10, LOC100192426, TRAPPC11, RWDD4, CDKN2AIP, HPGD, HAND2, HAND2-AS1, ADCYAP1, TYMS, CLUL1, TYMSOS, CETN1, LINC00470, LINC00668, CASP3, SPATA4, ASB5, ANKRD20A5P, ARHGAP28, NDC80,
USP14, THOC1, PCCB, MIR4767, LINC01093, SLED1, NAPG, MYL12B, LINC00526, METTL4, VAPA, CIDEA, YES1, CEP76, ORM2, PTPN2, MIR3156-2, PSMG2, GALNT7, AFG3L2, TUBB6, SPCS3, EPHB1, CHMP1B, LOC728175,
CXADRP3, COL15A1, CYP4F35P, CBX3P2, MIR3976, TMEM200C, TWSG1, RALBP1, NDUFV2, PDE3A, DLGAP1-AS1, MIR3945, LOC731424, TXNDC2, MIR4317, MYL12A, AKAIN1, CENPU, SMCHD1, LINC00667, MIR4526, DLGAP1-AS3, RAB12, POTEC, SEH1L,
PRELID3A, SPIRE1, GUCY1A2, MPPE1, KRAS, THSD7B, MIR5190, PPP4R1, LDLRAD4-AS1, STOX2, ZBTB14, ROCK1P1, TGIF1, MYOM1, DAPK1, DLGAP1-AS5, WDR17, DENND5B, GPRC5A, CEP192, LOC727896, LPIN2, AKT3, SPOCK3, PRIMPOL,
APBA2, SMIM31, GNAL, ZNF519, VEGFC, MC5R, MC2R, SLC36A4, KHDRBS2, SYK, ANKRD12, EPB41L3, MTCL1, MGC45800, APCDD1, NUTM2G, ENTREP2, MIMS1, EMILIN2, MIR1305, LAMA1, AGA, CFAP46, PALLD, ANKRD30B,
RNMT, PTPRG, CTSO, ACSL1, OR2T11, OR2T10, GPC5, MARCHF1, DCTD, ENOSF1, IRF2, PIEZO2, MAGT1, PGK1, CYSLTR1, PGAM4, COX7B, TAF9B
